Organism: Sus scrofa
Source: Gene Ontology annotations
Aspect: biological process
Evidence codes: IBA biological aspect of ancestor; IEA electronic annotation

Genes annotated directly (2):
- CD226 (CD226 molecule): involved in, IBA; IEA
- PTPRC (protein tyrosine phosphatase receptor type C): involved in, IEA

GO term: positive regulation of Fc receptor mediated stimulatory signaling pathway
Any process that increases the rate, frequency or extent of the Fc receptor mediated stimulatory signaling pathway.
Identifier: GO:0060369
Synonyms: positive regulation of Fc receptor mediated stimulatory signalling pathway
Parent terms: is a positive regulation of signal transduction; is a positive regulation of immune response; is a regulation of Fc receptor mediated stimulatory signaling pathway
Regulates: positively regulates Fc receptor mediated stimulatory signaling pathway
